death domain binding
Canis lupus familiaris, Gene Ontology annotations

Binding to a death domain of a protein. The death domain (DD) is a homotypic protein interaction module composed of a bundle of six alpha-helices. DD bind each other forming oligomers. Some DD-containing proteins are involved in the regulation of apoptosis and inflammation through their activation of caspases and NF-kappaB.

Identifier: GO:0070513
Parent terms: is a protein domain specific binding
Child terms with annotated genes: BH3 domain binding (2)
Aspect: molecular function
Evidence codes: IEA electronic annotation

Genes annotated directly: enables, IEA (5):
DAP, A0A8I3P1P7, DAPL1, RIPK1, CRADD

Further genes annotated to more specific terms (2):
- MCL1 (MCL1 apoptosis regulator, BCL2 family member)
- BCL2 (BCL2 apoptosis regulator)
